Curated Gene Ontology annotations of one organism
Evidence codes: IDA direct assay

beta-amyrin synthase activity (molecular function, GO:0042300)
- OSCBPY (Beta-amyrin synthase): enables, IDA PMID:12736505

cycloartenol synthase activity (molecular function, GO:0016871)
- CASBPX1 (Cycloartenol synthase): enables, IDA PMID:12736505
- CASBPX2 (Cycloartenol synthase 2): enables, IDA PMID:12736505

lupeol synthase activity (molecular function, GO:0042299)
- OSCBPW (Lupeol synthase): enables, IDA PMID:12736505

pentacyclic triterpenoid biosynthetic process (biological process, GO:0019745)
- OSCBPY: involved in, IDA PMID:12736505
- OSCBPW: involved in, IDA PMID:12736505

tetracyclic triterpenoid biosynthetic process (biological process, GO:0010686)
- CASBPX1: involved in, IDA PMID:12736505
- CASBPX2: involved in, IDA PMID:12736505

Organism: Betula platyphylla
